# protein-membrane adaptor activity

Organism: Saccharomyces cerevisiae S288C
Source: Gene Ontology annotations
Aspect: molecular function
Evidence codes: IBA biological aspect of ancestor; IDA direct assay; IEA electronic annotation; IGI genetic interaction; IMP mutant phenotype; IPI physical interaction

The binding activity of a molecule that brings together a protein or a protein complex with a membrane, either via membrane lipid binding or by interacting with a membrane protein, to establish or maintain the localization of the protein, protein complex or organelle.

Genes annotated directly (16):
- AFI1 (Afi1p): enables, IDA PMID:18397879; IBA
- ALG14 (N-acetylglucosaminyldiphosphodolichol N-acetylglucosaminyltransferase anchoring subunit ALG14): enables, IMP PMID:16100110; IMP PMID:16100113; IBA
- GET1 (GET complex subunit GET1): enables, IGI with GET2 PMID:18724936; IBA
- GET2 (GET complex subunit GET2): enables, IGI with GET1 PMID:18724936
- HOI1 (lipid homeostasis maintenance protein HOI1): enables, IDA (part of protein targeting to membrane; part of sterol homeostasis) PMID:41746219
- INP2 (Inp2p): enables, IMP PMID:16678774; IPI with MYO2 (has input MYO2) PMID:16678774
- PEX15 (Pex15p): enables, IGI with PEX6 PMID:12808025; IMP PMID:12808025; IPI with PEX6 (has input PEX6) PMID:12808025; IPI with PEX6 (has input PEX6) PMID:16007078; 1 more
- PEX3 (Pex3p): enables, IPI with INP2 (part of protein targeting to peroxisome; part of peroxisome inheritance) PMID:42054201
- POM152 (Pom152p): enables, IDA PMID:7559775
- SEC16 (COPII coat assembly protein SEC16): enables, IDA PMID:12235121; IDA PMID:7593161; IBA
- SPO71 (Spo71p): enables, IMP (has input VPS13; occurs in prospore membrane) PMID:24036347; IBA
- TSC11 (TORC2 complex subunit TSC11): enables, IMP (part of protein localization to plasma membrane; occurs in plasma membrane; has input SGD:S000218105) PMID:30969890
- VAC17 (Vac17p): enables, IPI with MYO2 (has input MYO2) PMID:12642614; IEA
- VAC8 (protein anchor VAC8): enables, IMP PMID:12594460; IPI with VAC17 (has input VAC17) PMID:12594460; IEA; IBA
- VPS17 (retromer subunit VPS17): contributes to, IMP PMID:12181349
- VPS8 (CORVET complex membrane-binding subunit VPS8): enables, IMP PMID:19828734; IBA

Genes annotated directly: enables, IBA (9):
ATG2, DIF1, KEL1, KEL2, MPS3, RAX1, SCS2, SCS22, VPS41

Complexes and other annotated entities (1):
- MYO2-VAC17-VAC8 transport complex: enables, IDA PMID:12594460

Further genes annotated to more specific terms (6):
- SLA2 (Sla2p)
- JNM1 (Jnm1p)
- CSM4 (Csm4p)
- MPS2 (Mps2p)
- ARP1 (actin-related protein 1)
- NDC1 (Ndc1p)

Identifier: GO:0043495
Synonyms: protein membrane adaptor; protein membrane adaptor activity
Parent terms: is a protein-macromolecule adaptor activity
Child terms with annotated genes: cytoskeletal protein-membrane anchor activity (3); spindle pole body-nuclear membrane anchor activity (1); cytoskeleton-nuclear membrane anchor activity (2)
